Organism: Homo sapiens
Source: miEAA, HMDD precursor

microRNAs (8):
hsa-mir-302a, hsa-mir-148a, hsa-mir-23b, hsa-mir-146a, hsa-mir-383, hsa-mir-302d, hsa-mir-302c, hsa-mir-302b

microRNA set: Skin Neoplasms
